Set: Hypohidrosis-electrolyte imbalance-lacrimal gland dysfunction-ichthyosis-xerostomia syndrome ORPHA:528105
Species: Homo sapiens
Database: Enrichr library Orphanet Augmented 2021
Set type: genes associated with a disease
Resource: http://www.orphadata.org/

Genes (101):
ABHD12B, ADAM28, ADGRE3, ADGRG3, AHSP, ALPL, ARHGAP26, ARMC3, B3GAT1, C10orf105, C3orf86P, CA4, CACNA1E, CEACAM3, CEACAM4, CLC, CLDN10, CLEC4D, CLEC4E, CLEC9A, CMTM2, CMTM5, CSF2RBP1, CSF3R, CSNK1A1L,
CXCR1, CXCR2, CYP4F3, DEFA1, DEFA3, DNAAF11, DPEP3, DPRXP2, DRC1, DYDC2, EFHC2, EPHB1, FBXL5, FCGR3B, FLT1P1, FPR2, GCA, GLT1D1, GLUL, GPR27, HBB, HRH2, IL5RA, IRAG1, ITM2B,
KCNE3, KCNH7, KCNJ15, KCNS1, KRT23, LOXHD1, LRRC4, LRRN1, LTF, LYPD2, MFSD6L, MGAM, MNDA, MTCO3P5, NHSL2, NLRP9P1, NSUN7, OLIG1, OR10AA1P, P2RY13, PADI2, PAK1, PLAAT5, PROK2, PROM1,
REPS2, RNF130, RNF141, RNF175, ROPN1L, S100A12, SERPINI2, SLC12A1, SLC15A2, SLC34A2, SLCO4C1, SNCA, SORL1, STEAP4, TAS2R40, TCN1, TECPR2, TLR2, TMEM132D, TMEM252, TNFRSF10C, TPPP3, TSPAN16, UBXN10, VNN3P,
WDR49
